Organism: Homo sapiens
Source: Enrichr library Rare Diseases AutoRIF Gene Lists
Set type: genes associated with a disease
Resource: https://amp.pharm.mssm.edu/geneshot/

Genes (166):
C3, BCL2L1, MSH6, NOTO, FCER1A, BTC, BOLL, JPT1, APP, AGA, MAL, HTRA3, AMT, MCM7, AP1S1, MVD, PDCD1, SLC31A1, SNAI2, KPNA2, XG, KRAS, GATA1, CCR5, MCC,
PGP, FEV, CCR2, DAP, HBM, VDR, APAF1, ANG, CD38, PGF, ANXA6, NPY, CD44, CD1A, HTRA2, MPO, GNB1, C5, TAT, IL31, SLC18A1, MBP, INA, FEN1, TES,
AFP, VIT, HSPA9, FIP1L1, IQGAP2, POLE, MLH1, SF3B1, MANEA, FOXP3, CIC, PDGFRA, CD63, GDA, LAT, AVIL, ELL, DEFB4A, MAG, NEB, POMC, IDH1, IDH2, CTSG, ACTR3,
SRL, SERPINB6, HLA-B, NCR1, CASP3, BCR, KY, SERPINB9, NODAL, CD69, CASP1, IL10, RASA1, TNF, DNMT3A, PCNA, LYN, CRP, TRAF4, POLI, IL2RA, NRAS, TPSAB1, PTGS2, WDR1,
IL13, KIT, RARA, BAX, PEPD, C9, ACTB, CD4, MSC, TYRP1, MSH2, CBL, TET2, CDA, STAT6, NEXMIF, ASL, ITCH, PDIA3, PAX3, CD68, CRH, CD274, TCF3, PALM,
MITF, CXCR3, ASXL1, IL31RA, B3GAT1, ANXA2, MIA, GZMB, ITPA, TARS1, CFP, KL, MEN1, FGF2, F3, CLC, VIP, BCL2, HTRA1, F2, FOXM1, OLAH, SRSF2, TRPV1, TANK,
IL18, CD34, HP, LEPR, ACE, RHO, SOX10, PGD, MKI67, GSN, DNMT1, CD2, SLC18A2, CCL2, C6, REN

Set: Cutaneous mastocytosis
